Organism: Mus musculus
Source: CellMarker 2.0
Tissue: Meninge
Condition: normal

Marker genes (10):
- BC100530: experiment (PMID 34301765)
- Cstdc4 (cystatin domain containing 4): reported as Gm5483; experiment (PMID 34301765)
- Gamp: experiment (PMID 34301765)
- Lcn2 (lipocalin 2): experiment (PMID 34301765)
- Ngp (neutrophilic granule protein): experiment (PMID 34301765)
- Retnlg (resistin like gamma): experiment (PMID 34301765)
- S100a8 (S100 calcium binding protein A8 (calgranulin A)): experiment (PMID 34301765)
- S100a9 (S100 calcium binding protein A9 (calgranulin B)): experiment (PMID 34301765)
- Stfa1 (stefin A1): experiment (PMID 34301765)
- Stfa2 (stefin A2): experiment (PMID 34301765)

Cell type: Neutrophil, Meninge
Cell Ontology: CL:0000775
Papers: Single-cell atlas reveals meningeal leukocyte heterogeneity in the developing mouse brain. Genes & development 2021 (PMID 34301765)
